Organism: Mus musculus
Source: miEAA, miRBase Seed family mature

microRNAs (1):
mmu-miR-6971-5p

microRNA set: GGGGGAG
